Organism: Homo sapiens
Source: Enrichr library Transcription Factor PPIs
Set type: proteins that physically interact with the named protein or belong to its complex

Genes (51):
MAP2K5, PROX1, SP1, ESRRG, ZNF658B, PIAS4, ADH5, PNRC2, KDM3B, SPICE1, MACF1, SUMO2, SIRT1, EXOSC6, NR0B2, TFCP2L1, DPF3, LYST, CDK1, GTF2B, NCOA1, TFAP4, NRIP1, DPF1, SRC,
MAPK8, KAT2B, NCOA3, IPO13, DPF2, PPARGC1A, ATXN1, EIF3I, FUS, ZNF606, DUT, NR0B1, HDAC8, TNNI2, PRKN, ESR1, UBC, KAT8, PRKCD, WDR36, GSK3B, CEBPB, ESRRB, NXF1, CSNK2A2,
TRRAP

Gene set: ESRRA
